mmu-miR-6896-3p
Mus musculus, DIANA-TarBase v9

Targets supported by HITS-CLIP (3):
Morc2a, Ywhae, Glipr2
